Organism: Danio rerio
Source: Gene Ontology annotations
Aspect: biological process
Evidence codes: IEA electronic annotation

Genes annotated directly: involved in, IEA (15):
- si:ch73-352p4.8 (si:ch73-352p4.8)
- si:dkeyp-120h9.1 (si:dkeyp-120h9.1)
- slc1a4 (solute carrier family 1 member 4)
- slc1a8a (solute carrier family 1 member 8a)
- slc25a26 (solute carrier family 25 member 26)
- slc38a11 (solute carrier family 38 member 11)
- slc38a4 (solute carrier family 38 member 4)
- slc38a8a (solute carrier family 38 member 8a)
- slc43a1a (solute carrier family 43 member 1a)
- slc7a10a (solute carrier family 7 member 10a)
- slc7a10b (solute carrier family 7 member 10b)
- slc7a5 (solute carrier family 7 member 5)
- slc7a8a (solute carrier family 7 member 8a)
- slc7a8b (solute carrier family 7 member 8b)
- slc7a9 (solute carrier family 7 member 9)

Further genes annotated to more specific terms (28):
mfsd12a, si:dkey-202g17.3, slc15a4, slc17a6a, slc17a6b, slc17a7b, slc17a8, slc1a2b, slc1a6, slc1a8b, slc1a9, slc25a15b, slc25a22a, slc25a22b, slc25a29, slc38a2, slc38a5a, slc38a9, slc3a2a, slc66a1, slc7a11, slc7a1a, slc7a2, slc7a3a, slc7a3b,
slc7a6, tmem44, ttyh3b

GO term: L-alpha-amino acid transmembrane transport
The directed movement of L-alpha-amino acid across a membrane by means of some agent such as a transporter or a pore.
Identifier: GO:1902475
Parent terms: is a amino acid transmembrane transport; is a L-amino acid transport; is a carboxylic acid transmembrane transport
Child terms with annotated genes: L-glutamate transmembrane transport (12); L-aspartate transmembrane transport (3); L-histidine transmembrane transport (2); L-ornithine transmembrane transport (4); L-lysine transmembrane transport (5); L-cysteine transmembrane transport (1); L-leucine import across plasma membrane (2); L-glutamine import across plasma membrane (1); L-serine import across plasma membrane (1); L-arginine transmembrane transport (8); L-proline transmembrane transport (1); L-alanine transmembrane transport (2)
